# head and face region of M1

Organism: Homo sapiens
Source: Harmonizome dataset Allen Brain Atlas Prenatal Human Brain Tissue Gene Expression Profiles
Set type: tissue
Association: gene-tissue associations by differential expression of gene across tissues
Measurement: gene expression by microarray

High expression (1641):
OR52N5, MTCH1, CDH16, CABP2, PTPN7, TEX35, CAP1, CAMP, CD1E, SH2D2A, TNNC1, PITPNB, PRKAB1, HID1, ATAT1, CHMP1B, CSMD3, SDK1, AHDC1, RNF175, GTPBP2, SEMA4C, VPS53, COG4, ZNF619,
ZNF876P, DNAAF9, EMSY, TRIM40, KDM4A, SEPTIN8, OR8D2, LGALS9B, MMP25, TINF2, PCGF2, AAMP, FBXL9P, PAFAH1B3, MIR646HG, MORC2-AS1, ATPAF1, OR6X1, SPANXN5, HEXD, TCF25, BRCC3, OBSCN-AS1, TMEM115, RAB9A,
TANGO2, DAND5, CLNK, PRCC, DDX24, GAK, USP20, LRP1, GAPVD1, LINC00265, TGFBRAP1, EIF6, EVA1C, FAM120B, FEM1A, BRD3, AHSA1, CLK2P1, USP7, FARSA, LINC01548, SLC28A1, ZNF317, CXXC1, CD1A,
GRHL2, XKR9, USP21, PSMC1P4, SLC4A2, PGS1, DAZAP2, RNASE10, MAGI2, MROH7, BCS1L, GTF2F1, ATXN2, TMEM198B, DHX30, PAF1, IL12RB2, GRWD1, AP1M1, ZFYVE19, ZNF682, EXOC7, KLHL22, SSU72, CSNK2A2,
PA2G4, AKAP8L, AMER2, TTC39B, SDF2, CCNJ, PPP1R37, VPS11, AFF3, ZNF843, SETDB1, SRPK3, WBP11, LSG1, PRPF6, LOC646670, VPS26B, RNF214, BRINP2, GPATCH1, AP3D1, ZSCAN25, FAM193A, ZFYVE1, DDX49,
TMEM44, PI4K2A, TFIP11, ZNF574, DPF3, ANAPC2, DUS3L, STIP1, KRTAP13-4, SLCO3A1, EMC8, CENPBD1P, PEX16, NFS1, TRPC4AP, EIF2AK1, RIPPLY1, TELO2, CYLC1, LRRC47, ADRM1, ELP3, GMEB1, TMX2, TTLL1,
SMYD5, HDAC8, MAN1B1, AKT1S1, ANKRD52, IWS1, MS4A13, CTDNEP1, PXMP4, M6PR, AFF2, LINC01098, NSFL1C, STX5, PUS1, SSH1, PHRF1, AFG3L1P, MED27, PHLDB1, PSMD2, MPND, ANAPC5, FAM117B, RPUSD2,
CRSP8P, EIF2B5, OTOR, BRD9, INTS4, UBAP2L, BRPF1, DHX38, EIF3C, DMAP1, VPS16, PORCN, TRMT1, USP42, CKAP5, SIRAL2, ARFRP1, FASTKD3, LSM10, TUFM, HIGD2B, PCDH1, GTF3C1, ZGPAT, LOC283788,
OR9Q1, FLJ16124, PTOV1, LOC440084, POLR3C, SLC39A4, AP1B1, CCDC137, BRAP, TRAPPC4, TECPR1, DPP9, ITPRID1, CDKL5, RMC1, FAM86C2P, LCT, VPS37C, FLII, ZNF827, TMEM234, TMEM25, VCP, ZNF8, ILKAP,
TTC17, ZNF428, EIF3D, TMEM132A, MEN1, VTCN1, BCL9L, TRUB2, ZNF319, NRIP2, TSTD2, BCAR1, CCAR2, SPATS2, DEPDC5, MPI, NXF1, EML3, TEAD4, CHRM1, LOC729409, CLTCL1, TLE3, MFHAS1, RNF113A,
GPR35, RANBP3, RNASEK, CACNB1, SAP30BP, CTTN, MED25, DNAJC8, LONP1, COG1, GTPBP1, LOC100288893, KAT5, PIP4K2B, TMEM167B, DNMT1, MARK3, RPL7L1, IK, PML, MINDY3, PDCD11, TRMU, EIF4A1P6, WDR6,
FOXRED2, RIC8A, DCAKD, NOP2, PELI3, IL18RAP, CNDP1, SMDT1, ZNF883, SIAH1, RP9, MRPS2, MGC16142, CCT7, TRAPPC12, RHCG, FXYD3, ADAMTS8, NKIRAS2, LOC100129321, EEFSEC, NOB1, UBASH3B, COPG1, PPP5C,
EIF1AD, GTF2H4, CEP68, LOC145783, NOVA2, IMMT, EIF3L, RNF8, ALG9, HDAC9, C6orf136, CPTP, OR2Z1, DUS2, FAM217B, EOLA1, CAP2, TOP1, HAUS7, CABIN1, CLPTM1, ITPA, NEU1, MAGIX, PIAS4,
CLN3, SMG1P7, DOHH, VPS39, RNPEP, PABPC1, PRKAR1B, TRMT10B, LENG1, TNPO3, TRIM3, EPS15L1, WBP11P1, RRP1, RABGGTA, MED22, SPSB3, MTX1, ATP6V1E1, PRAF2, NISCH, TRARG1, RRP1B, DGUOK, EPS8,
EXTL3, VPS35L, KLHL14, YTHDF1, METTL13, REPS1, GPS1, TMEM174, GTF3C5, SNX20, PPIEL, DSCAM, CLDN20, GLYCTK, SAMD4B, GDAP1L1, UGCG, LOC254028, FLJ30679, TTF1, DDX23, EHMT2, HSD17B7, AURKC, SERPINE2,
OS9, MOK, TOP3A, TBCC, EWSR1, PPIL2, MAST2, SLC5A4, CRY2, ZMYND11, NOC4L, BMS1P20, FZD4, SNAPC4, PVR, MRPL38, PLSCR3, IFFO1, NFKBIE, FOXRED1, DDA1, DPYSL5, EIF2A, CUTALP, KCTD11,
TBCD, LRRC27, DNAJC11, FOXJ2, VNN2, APP, INTS11, ZDHHC9, C6orf89, CSK, CHERP, ZFYVE9, KLHL15, EMD, NCBP2AS2, SIN3B, RBM6, CDIPT, NCBP3, DTD1, HDAC6, TTBK2, TTI1, DHX8, CYP24A1,
MED19, ODAD1, ABHD17B, CHST14, SKIC2, TSSC4, SLC5A1, DNAJB12, GTF2B, PPP2R2D, HINFP, FIZ1, GARIN1A, TRIM39, DLG3, SEC24C, SCAND1, PSMD4, BCAS3, KDM1A, AACS, PCCB, CCM2, MICU1, RFNG,
ZNF713, ZFTRAF1, GPR19, ESS2, CICP22, BAP1, CYTH2, DAXX, SEMA6C, NAPA, CLASP1, MRTFA, GRAMD1A, KDM4B, HYOU1, COPG2, OR8B3, TTC31, DVL3, RBM4, PTDSS2, GCG, SIRAL1, LOC439951, TBP,
MTMR7, QTRT1, MCM3AP-AS1, SLC7A5P2, AGO2, MMP11, MEAK7, SEC31A, CLIP3, CCR2, SPI1, BAZ1B, PEX14, NPR2, SLC2A6, NICN1, LOC90784, MIIP, SUGP2, GMPPA, SPDYE1, STAM, LMOD3, AP2M1, EFTUD2,
TBX22, CLASRP, NLRP11, NAV2, ATP6V1B2, ZBTB3, GATA5, SLC38A7, EIF3CL, TRAFD1, GPR160, GPAA1, PAFAH1B2, CHN2, ATP6V0D1, RTL8A, ZNF629, GIGYF2, CCT3, SLC29A4P1, GGA3, EP400, ZMAT5, UCKL1, PNMA6A,
ZNF205-AS1, WDR83OS, BABAM1, C4orf50, GABARAP, ZCCHC8, CHFR, ZNF609, F8A1, CTDP1, UBAP2, UBE2H, SUGP1, LOC645195, ATG2A, TUBB, AP3B2, CD2BP2, TMEM108, TUBGCP2, RASGEF1C, AUTS2, SMG6, MSGN1, MON1A,
ZNF34, PDE3B, SCAMP3, IDH3B, VPS33B, WDR5, TRAF4, PRPF31, VRK3, RBM10, NUDC, KPNA6, STMN4, SNUPN, TDRP, RCAN1, ACTR1A, PMS2, ACSM5, SUPT6H, BLVRA, CHST12, CDK5R1, BCKDK, HSPG2,
CYBC1, VAC14, TFPT, PRR3, WDR46, CELF3, GSK3A, MARCKSL1, PSMD3, ALAS1, OR7D2, SETD1B, CHMP2A, RNF25, MAPK7, OSBPL10, BRK1, RETREG3, VARS1, EEF1G, GNB5, TMED9, DENND6B, TMEM53, OR1I1,
CNNM3, VPS13D, ZNF282, UBE2MP1, INPP5E, ERI3, VIPAS39, RBFOX3, SRGAP1, NEO1, NUB1, CNBD2, NECAB3, CYP1B1-AS1, FHL3, NDEL1, HDGFL2, FAM131B, RNF24, RALGDS, TTC9C, KCNE2, TMEM11, ZBTB17, DNAJC30,
FAHD1, LRRC28, TCTA, TCP11L2, SART1, PARP2, ST7, TMEM222, PDAP1, CFAP20, INTS9, SSU72P1, SLC75A1, NOP9, DTX1, ELOF1, ZFPL1, MED24, PSMF1, PTCD1, PICK1, PI4KB, MIEN1, IGFBP2, MDH2,
GOLGA2, C6orf15, AFM, TBL3, WNT5B, RAD54L2, PIGG, AMBRA1, LEO1, SLC35C1, ZFP91, DCAF5, CCDC42, WDR18, SENP3, RMND5B, ANO4, POLR2E, YIPF3, ZPBP, CRAMP1, CCDC51, RPL18, PDXP, RALGPS1,
CHSY1, UBE2L6, POLR2G, CDH6, YARS1, MANBAL, E4F1, TNPO2, RAB35, MRPL24, AKAP4, PVT1, DHX37, C16orf86, GPR161, CLK3, ENDOG, HDAC11, HCAR2, SRGAP3, PHKG2, FAM225A, TSEN2, UBE2M, TMEM131,
AP5B1, CTAGE4, NEURL4, PSD, ADCY2, TMEM69, TBCK, PRDM2, NAA60, TWF2, STAU1, TRIM11, VPS45, ZNF251, ZFAND2B, ZDHHC18, NME6, MRM3, AZIN1, PFN1P2, LOC100287590, ZSWIM8, DLG2, PODXL2, USE1,
CORO1A, PSMD13, PCYT2, HECW1, CAMK1D, ALG12, MARK4, ZNF318, NOS3, IMP3, BRI3BP, GSK3B, CHST10, PSMB6, SPPL3, FASTKD4, UBL7, KMT2B, SEC16A, TCP10L, LGSN, LOC440461, PRDM4, PINX1, BRSK2,
TADA2A, ATG16L1, ZNF554, C19orf53, NCLN, POLR1C, DHPS, ASH2L, LRRC31, VDAC2, TNFRSF11A, HMG20A, ARPC2, PRXL2A, HIP1R, TAGLN3, LOC728613, NCAM1-AS1, LIN37, DCAF1, TMOD4, GATAD2B, ZMYM3, LRRFIP2, PRECSIT,
GPI, KCNA3, FARSB, XRCC6, PTPRO, CTBP2P4, SARM1, PSMD9, RPS26, GOLGA2P5, WARS1, SUPT5H, GPS2, ASXL3, YRDC, LOC157562, PSMC1P9, MLF2, TCEAL2, BAX, G6PC3, SNAP47, BCKDHA, SH2D3C, CUEDC2,
SUPV3L1, TMEM8B, NSUN2, TTBK1, SF3B3, TTTY13, FAM50A, REM2, POM121B, FAM110A, TRIM42, VPS28, CNOT2, PMPCA, PSMD8, HYPK, SMARCAL1, CDIP1, STRADA, TMEM240, MYLK3, ZNF285, SETD4, DCTN3, KCNK9,
TMEM140, RBL2, OBSL1, MIPEP, EIF4A1P4, ALKBH3, ETV5, KRT33A, HHLA1, PSMC1, THAP3, USP9X, ARMC7, LOC100288570, TUBB4A, NPAP1, AUP1, ANKS3, GUCY1A2, LINC02210, CORO1B, MBLAC1, SLC12A6, LRFN3, HTRA2,
STRIP1, INSL5, ZKSCAN1, MACO1, DDX51, PWP2, THAP4, OXSR1, PANX1, SMARCB1, PRPSAP2, OR6K2, ZNF404, SMPD3, UBTF, TRIR, ERICH1, ERAL1, INPP5K, BRF2, IDH3G, RUNDC3A, RBFOX1, ACAD8, NFKBIA,
TRAP1, DNAJC5G, ZNF142, CX3CR1, SCNM1, ITPR3, IL15, TAL2, CUL9, LOC729164, RBBP5, TMEM185A, PGD, WBP1L, PCIF1, DBIL5P, TRIM8, EPHB2, PGAM1P8, OVCA2, ACLY, BRME1, MTRFR, SPRR2D, MIEF1,
PTGR2, LOC100129616, NDUFA10, PHB2, PRSS22, STX4, ZNF589, STOML3, TIMM44, ARHGAP15, SEL1L2, ANKRD11, AHCY, CRMP1, SEPTIN5, PPIA, PRR14, USP11, TUT7, ZNF502, NOP16, SERPINC1, PI4KA, MYBPHL, TMEM62,
KCTD5, ANAPC11, SLC25A28, ATG13, TMEM138, PPP2R5D, UBE2R2, COPE, TSEN54, SPTBN1, RBFA, SIRT6, DAGLB, COPA, AGTPBP1, MRTO4, GSS, KRTAP5-7, KIF3C, NLGN3, SMPD1, GRINA, RIOK1, PRPF8, GDI1,
ATAD3A, PFKL, FKBP15, OR52L1, GNAI2, LOC284242, RANGAP1, METTL2A, IGLON5, GALE, MYDGF, SAP130, KAT14, MAD1L1, SUFU, SYMPK, PIP4P1, MRPS27, RUSC2, HMGB4, SARS1, KIFC3, ACP2, DPYSL4, ZZEF1,
TMED1, HIRA, HSH2D, DCP1B, TMEM50A, RUSC1, ING4, GPATCH3, HLCS, GDF1, NIPSNAP1, ZMYND19, RNF123, ARMCX6, ATP6AP1, NOL9, FRMD4B, CANT1, RXFP4, TP53BP1, PICSAR, SNX29, KRT13, ELAC2, PMM2,
NUDCD3, GIT1, ACTR3B, GET4, ATL1, CSNK1E, RNF31, UBN1, FN3K, KISS1R, EXOSC5, SETMAR, FPR3, PPP1R7, JAKMIP2, TAS2R5, EPHB1, SAT2, CPA3, GALNS, NUBP2, MAD2L1BP, LINC01001, RSL1D1, WWC1,
DAP, VPS8, SIRT7, PPRC1, KLHL26, ARPC5, LAS1L, TAF7, HNRNPUL1, CLIP2, C1orf35, EBP, SSR1, LOC645937, EXOSC10, PRMT1, CDK5RAP1, ANAPC7, PTPN23, LOC100507530, KRT79, INPP1, BEND5, FNDC8, NPRL2,
PP12613, PSMB7, IGHMBP2, GPD1L, HARS1, MRPL4, ZNF622, ZNF74, METTL2B, EPB41L4A-AS1, GFPT2, PRR12, MB21D2, XPO5, CTIF, LRWD1, TCL1B, USF2, CBS, CREBBP, SGCG, SNHG15, VMO1, ACTR3BP2, PEMT,
LOC645181, XPC, CCND3, TUBA1A, VPS72, SF3B2, GNB1, PSMD11, PPT2, FTO, LOC256374, POLR1E, MFAP3, SLC35F6, RSAD2, SYNDIG1, COQ4, MVK, XPO6, DNAJC5, EXOC3, LINC02914, ST8SIA2, ANKZF1, CCDC169,
PPP1R10, SLC8A2, SOSTDC1, POP7, CKAP4, RPUSD3, PMS2P5, TMEM203, ASCC2, EXOSC1, UCK1, INSR, KEAP1, NTHL1, LRGUK, TRIM26, LOC100132261, AKR1A1, ZSCAN9, NSUN5P2, CEP131, RNF125, ANTKMT, LOC100287015, PIP5K1C,
CENPT, CUL1, MLX, FIBP, TRIM16L, TNNI3K, RPL7A, THRB, PMS2P4, PLAC8L1, CHD8, GON4L, LOC729088, PTPA, REC8, KRTAP22-1, TBC1D22A, PRDX2, ZNF573, SLC35D4, CENPBD2P, OR6T1, HDAC2, PTPN2, ZFYVE27,
TRRAP, CRCP, EBNA1BP2, SHF, MED18, ADISSP, CARS2, BCORL1, DNAJC17, JAGN1, ASPRV1, TEPSIN, RAB2B, AMIGO3, LDB1, NAGK, BUD31, LOC100133920, ZNF133, DDOST, BRMS1, TNIK, RBM4B, DHRS12, C12orf43,
CRYBB2P1, AKT1, CALML4, SLC39A3, TKT, MED12, ANKRD34B, LINC00526, MROH2A, SCIMP, FXR2, SIK2, DNAJC28, KRT32, GRIN2B, NSD3, PPP1R14C, RXYLT1, URGCP, SLC45A1, ALKBH4, ATCAY, CSNK2B, RBFOX2, ZNF346,
DHX33, EIF1B, ANKMY1, SIRT3, RUVBL2, GET3, ACTB, TRIM64EP, EIF4A1, RNF144A, PRR23B, CARM1, DNAJC14, SEC61A1, PPAN-P2RY11, LOC100131471, PLXNA4, GPSM1, ARHGEF18, DDX47, LOC346329, CHMP4A, TACC2, OSBP2, ZC3H18,
B4GALT7, ARID1A, RBM19, SCD5, GOT2, GLE1, OSBPL5, TMEM81, MFAP1, IPO11, RAB40AL, KAT8, ULBP2, DBT, METTL9, PQBP1, XXYLT1, LPIN2, TMLHE, SUN2, PGLYRP2, RABL2A, MAGED4B, SPEN, MTPAP,
RAC1, KLK6, TMEM127, EHBP1, SNAPC2, TOMM40, ZER1, WASL, PNMA1, STUB1, ADNP, TRIM71, SBF2, RRP9, VPS4A, IFT172, DPAGT1, TWNK, MRPL10, SETD7, UPF1, IFT46, ZC3H7A, NTMT1, PNMT,
RAB3GAP1, TRIB1, RPL28, ZSCAN31, ATP1A3, POLR3D, EIF4H, PSME3IP1, YEATS2, INTS12, ARSJ, CREB3, BFSP2, ZNF250, ATG4B, ZYX, GPC5, NDUFS3, ATP2A1, BPNT1, KLF11, ZNFX1, KDM1B, DCHS2, PABPC3,
CEP170P1, EML1, KCNF1, MIEF2, ELOA, B4GALT5, GALNT2, CCDC28B, WDR54, MPHOSPH8, WDR48, RPIA, INKA1, GORASP1, MRPS11, NEDD9, MAN1C1, CS, RTL6, FSCN1, PREB, ARF1, ZNF585A, TMEM131L, KDM2B,
C9orf78, FAM171B, YJU2, PANK4, DOP1B, LMTK3, GPKOW, PES1, UQCRC2, TRMT9B, ADCK5, SLC25A11, NARF, LOC400099, WDR45, ZNF48, UBA1, CIAPIN1, SSBP2, KRABD2, CYRIA, CHRNB1, CCDC12, ZFAND3, CTNNBL1,
NRBP1, OSBPL2, C6orf118, SLX9P1, C20orf203, FREY1, C22orf23, RABGAP1, BTAF1, RBM22, GGA2, HAGH, GTF2IRD1, CHPF2, GUF1, GAPT, LOC401127, KRT23, UBE2Z, PEX6, TSG101, MAMLD1, RNF5, MYT1L, ADAMTSL3,
NR1H3, BLTP2, EHMT1, RERE, LRRC46, WDR74, LOC642661, ARPC5L, PRR5-ARHGAP8, C19orf47, ZEB2, LCMT2, POGK, CFAP46, INTS5, EIF5A, CLPP, DCAF8, COA4, CICP26, AGAP3, ZNF552, RRP36, RHBDD2, LOC150776,
TUBAP2, MRPL41, OGG1, ECD, COQ6, SNX19, PREP, TRAPPC3, GRPEL1, SPATA33, IGSF8, PEDS1-UBE2V1, FUS, GNB1L, TBC1D17, SRP68, LOC154761, BTBD6, ERGIC3, TRAPPC9, DFFA, CTNND2, MRRF, UIMC1, TNFRSF6B,
LMBR1L, BANP, KRI1, FAM89B, CDK19, PAOX, PPP1R18, METTL17, VAT1, CSNK2A1, LOC100132005, FXYD2, IMPDH1, HPDL, FBXW4P1, PLEKHO1, RRP12, SGSM2, MRPS18B, MAP7D1, AVPR1A, GIPC1, BBS12, MRPL43, KDM5D,
PPP1R26, AP1G1, PBX1, SHISA9, GORASP2, ZNF211, ELMO2, BYSL, PIP4K2A, NUP50, HSDL1, C5orf22, EFNA3, CES4A, USP10, EMID1, ATG12, ABL2, STX1A, MGC27345, TUBB7P, SLC24A5, ZNF692, ACTN2, WNT7A,
CARD18, LOC202181, EXOSC4, SMR3A, SERP2, SPRR2A, GAA, CTAGE11P, KRT31, ZNF425, ZMAT2, USP5, MIR4453HG, ELOVL6, ZNF252P, TOX2, KCTD18, METTL3, MADD, DDX56, PLPBP, DBNL, LOC401357, PRPF3, SMS,
CAPZB, CNPY3, NFATC4, ISG20L2, PSMB3, SAC3D1, ARFIP2, NSUN3, LOC100130331, LIPE, MANBA, LNP1, AREL1, DKFZP434F142, ZFP82, TMEM43, PRKN, SEH1L, ATIC, GPN1, ABCF2, COG8, RAB40C, NDUFV3, LTO1,
HPS6, IQCE, GTPBP4, DDX41, MASP2, PEX5L, INTS3, RNF32-DT, LEFTY1, CAND2, ZFAT, CCDC183, DBN1, SCFD2, ARL2BP, TFRC, FERRY3, C11ORF48, MNT, PRMT2, BCAS4, LRRC8D, CDC37, DAZAP1, ASAP1,
CABLES2, AKR1B1, CSRP2, NCALD, RS1, PEX5, ARPC3, CIBAR1, CHD4, MGLL, SH3GL2, LINC01003, ZNF462, NELFB, LOXL3, FAM220A, ATP9B, ST7-AS1, FN3KRP, AP4B1, TEX10, CTU1, DCTN5, ATG9A, SH3GL1,
DCTN1, MED8, RTF2, FTSJ3, CLVS2, LOC441124, CAPRIN1, LOC644083, PCBP4, TOR3A, LINC01061, TRPV1, PRKAR2A, KRTAP19-1, UBALD1, UBE2I, RPL10A, SEMA3F, TSPAN14, NSD2, ICAM1, JMJD7, ARHGDIB, RPS3A, ZNF182,
TRIM50, CMTM2, ELMOD1, WIPI2, PITRM1, RABL2B, CDC123, CTPS1, SIRT4, EGLN3, FAM222B, PLEKHH3, PPP3CC, MAPK12, SDHA, SLC61A1, DELEC1, PROM1, PCDHB7, TMPPE, OTUB1, TAFAZZIN, GATD3, OSBPL6, YJU2B,
USP4, RNF10, ZNF764, ZNF106, DSCAML1, FHL2, DDRGK1, QDPR, ME3, NAPRT, MBOAT7, API5, XTBD1, WDR82, ATP13A1, ZNF32
